Set: vitreous detachment
Species: Homo sapiens
Database: Harmonizome dataset DISEASES Text-mining Gene-Disease Association Evidence Scores
Set type: disease
Association: gene-disease associations from automated text-mining of biomedical literature
Measurement: association by text-mining

Genes (28):
- SLC44A2 (solute carrier family 44 member 2 (CTL2 blood group))
- FN1 (fibronectin 1)
- LHFPL5 (LHFPL tetraspan subfamily member 5)
- C1orf167 (chromosome 1 open reading frame 167)
- PLAT (plasminogen activator, tissue type)
- PLG (plasminogen)
- OPTC (opticin)
- ESCO2 (establishment of sister chromatid cohesion N-acetyltransferase 2)
- BMP2K (BMP2 inducible kinase)
- GFAP (glial fibrillary acidic protein)
- LAMA3 (laminin subunit alpha 3)
- AXL (AXL receptor tyrosine kinase)
- PRSS3 (serine protease 3)
- BBS2 (Bardet-Biedl syndrome 2)
- THBD (thrombomodulin)
- TSPO (translocator protein)
- CD163 (CD163 molecule)
- VEGFA (vascular endothelial growth factor A)
- FGF2 (fibroblast growth factor 2)
- DPT (dermatopontin)
- SEBOX (SEBOX homeobox)
- COL18A1 (collagen type XVIII alpha 1 chain)
- IL6 (interleukin 6)
- NR3C2 (nuclear receptor subfamily 3 group C member 2)
- MMP2 (matrix metallopeptidase 2)
- LCK (LCK proto-oncogene, Src family tyrosine kinase)
- PTCH1 (patched 1)
- NF2 (NF2, moesin-ezrin-radixin like (MERLIN) tumor suppressor)
